GO term: glucose-6-phosphate isomerase activity
Species: Nakaseomyces glabratus CBS 138
Database: Gene Ontology annotations
Description: Catalysis of the reaction: alpha-D-glucose 6-phosphate = beta-D-fructose 6-phosphate.
Identifier: GO:0004347
Parent terms: is a intramolecular oxidoreductase activity, interconverting aldoses and ketoses
Aspect: molecular function
Evidence codes: IEA electronic annotation

Genes annotated directly (1):
- PGI1 (glucose-6-phosphate isomerase): enables, IEA
